# double-strand break repair via nonhomologous end joining

Organism: Pseudomonas aeruginosa PAO1
Source: Gene Ontology annotations
Aspect: biological process
Evidence codes: IBA biological aspect of ancestor; IEA electronic annotation

The repair of a double-strand break in DNA in which the two broken ends are rejoined with little or no sequence complementarity. Information at the DNA ends may be lost due to the modification of broken DNA ends. This term covers instances of separate pathways, called classical (or canonical) and alternative nonhomologous end joining (C-NHEJ and A-NHEJ). These in turn may further branch into sub-pathways, but evidence is still unclear.

Genes annotated directly (2):
- PA2150 (non-homologous end joining protein Ku): involved in, IEA
- PA2138 (multifunctional non-homologous end joining protein LigD): involved in, IBA

Further genes annotated to more specific terms (1):
- PA4634 (hypothetical protein)

Identifier: GO:0006303
Synonyms: NHEJ
Parent terms: is a double-strand break repair
Child terms with annotated genes: double-strand break repair via alternative nonhomologous end joining (1)
